mitochondrial respiratory chain complex III assembly
Mus musculus, Gene Ontology annotations

The aggregation, arrangement and bonding together of a set of components to form the cytochrome bc(1) complex (also known as ubiquinol-cytochrome c reductase), in the mitochondrial inner membrane.

Identifier: GO:0034551
Synonyms: mitochondrial cytochrome bc(1) complex assembly
Parent terms: is a respiratory chain complex III assembly; is a mitochondrial respiratory chain complex assembly
Aspect: biological process
Evidence codes: IBA biological aspect of ancestor; IEA electronic annotation; IMP mutant phenotype; ISO sequence orthology; ISS sequence or structural similarity

Genes annotated directly (13):
- Bcs1l (BCS1 homolog, ubiquinol-cytochrome c reductase complex chaperone): acts upstream of or within, IMP (occurs in liver) PMID:21274865 | involved in, IBA; IEA; ISO
- Lyrm7 (LYR motif containing 7): involved in, IEA; IBA; ISO
- Ociad2 (OCIA domain containing 2): involved in, ISS; IEA; ISO
- Slc25a33 (solute carrier family 25, member 33): involved in, ISS; IEA; ISO
- Stmp1 (short transmembrane mitochondrial protein 1): involved in, IMP PMID:35101990
- Ttc19 (tetratricopeptide repeat domain 19): involved in, IEA; ISS; IBA; ISO
- Uqcc1 (ubiquinol-cytochrome c reductase complex assembly factor 1): involved in, ISS; IBA; IEA; ISO
- Uqcc2 (ubiquinol-cytochrome c reductase complex assembly factor 2): involved in, ISS; IBA; ISO
- Uqcc3 (ubiquinol-cytochrome c reductase complex assembly factor 3): involved in, IEA; ISS; IBA; ISO
- Uqcc4 (ubiquinol-cytochrome c reductase complex assembly factor 4): involved in, IMP PMID:35977508; IBA
- Uqcc5 (ubiquinol-cytochrome c reductase complex assembly factor 5): involved in, IMP PMID:35977508
- Uqcc6 (ubiquinol-cytochrome c reductase complex assembly factor 6): involved in, IMP PMID:32161263; IMP PMID:35977508; IEA; IBA; 1 more
- Uqcrc1 (ubiquinol-cytochrome c reductase core protein 1): involved in, ISS
